spermatogenic failure 44
Homo sapiens, Alliance of Genome Resources disease annotations

A spermatogenic failure characterized by high prevalence of acephalic sperm and reduced progressive motility of sperm that has material basis in homozygous or compound heterozygous mutation in the CEP112 gene on chromosome 17q24.1.

Identifier: DOID:0112109
Synonyms: SPGF44
Parent terms: is a autosomal recessive disease; is a spermatogenic failure
Evidence codes: IAGP association of genotype and phenotype

Associated genes (1):
- CEP112 (centrosomal protein 112): implicated, IAGP
